# Trans sulfuration pathway

Organism: Homo sapiens
Source: Harmonizome dataset WikiPathways Pathways 2024
Set type: pathway
Association: protein-pathway associations from curated pathways
Measurement: association by literature curation

Genes (10):
- AHCY (adenosylhomocysteinase)
- CBS (cystathionine beta-synthase)
- CSAD (cysteine sulfinic acid decarboxylase)
- CTH (cystathionine gamma-lyase)
- DNMT1 (DNA methyltransferase 1)
- GCLM (glutamate-cysteine ligase modifier subunit)
- GOT1 (glutamic-oxaloacetic transaminase 1)
- MAT2B (methionine adenosyltransferase 2 non-catalytic beta subunit)
- MPST (mercaptopyruvate sulfurtransferase)
- MTR (5-methyltetrahydrofolate-homocysteine methyltransferase)

Link: https://www.wikipathways.org/pathways/WP2333.html
